MSapaap
Caenorhabditis elegans, WormBase anatomy annotations

embryonic cell

Identifier: WBbt:0006072
Parent terms: is a embryonic cell

Genes expressed here (3):
- hlh-2 (Helix-loop-helix protein hlh-2): WBPaper00002826
- egl-18 (Putative transcription factor egl-18): WBPaper00004833
- elt-6 (Transcription factor elt-6): WBPaper00040986; WBPaper00004833

Genes expressed here: WBPaper00040986 (15):
- myrf-2 (Myelin regulatory factor homolog 2, N-terminal)
- nhr-49 (NR LBD domain-containing protein;Nuclear hormone receptor family member nhr-49)
- dhhc-10 (Palmitoyltransferase)
- zip-8 (bZIP transcription factor 8)
- sup-37 (C2H2-type domain-containing protein)
- lin-26 (Transcription factor lin-26)
- F21D5.9 (C2H2-type domain-containing protein)
- eef-1A.1 (Elongation factor 1-alpha)
- R144.3 (C2H2-type domain-containing protein)
- ceh-41 (Homeobox domain-containing protein)
- saeg-2 (Suppressor of activated egl-4 protein 2)
- cdc-5L (Cell division cycle 5-like protein)
- rad-54.L2 (Helicase ARIP4;Helicase ATP-binding domain-containing protein)
- die-1 (C2H2-type domain-containing protein)
- dpl-1 (Transcription factor dpl-1)
